Organism: Drosophila melanogaster
Source: Alliance of Genome Resources curated wild-type expression

Genes expressed here (110):
- mthl4 (methuselah-like 4): (third instar larval stage, RNA in situ) PMID:22711569
- Ubr3 (Ubr3 ubiquitin ligase): (pupal stage, immunohistochemistry) PMID:27195754
- E(spl)mdelta-HLH (Enhancer of split mdelta, helix-loop-helix): (wandering third instar larval stage, immunohistochemistry) PMID:9310338
- mthl6 (methuselah-like 6): (third instar larval stage, RNA in situ) PMID:22711569
- Srrm1 (Serine-arginine repetitive matrix 1): (third instar larval stage, RNA in situ) PMID:24907259
- ast (asteroid): (third instar larval stage, northern) PMID:9644838
- fred (friend of echinoid): (third instar larval stage, immunohistochemistry) PMID:19736327
- mir-ban (bantam): (third instar larval stage, in situ reporter) PMID:19100727
- nab (nab): (third instar larval stage, immunohistochemistry) PMID:17428824
- fz (frizzled): (larval stage, RNA in situ) PMID:7555730
- tutl (turtle): (third instar larval stage, RNA in situ) PMID:19686588
- so (sine oculis): (late third instar larval stage, RNA in situ) PMID:10751176
- mu2 (mutator 2): (larval stage, northern) PMID:10388821
- trn (tartan): (third instar larval stage, in situ reporter) PMID:18350163; (third instar larval stage, northern) PMID:8253267; 1 more
- rn (rotund): (third instar larval stage, immunohistochemistry) PMID:18832354; (third instar larval stage, in situ reporter) PMID:26497147
- tant (tantalus): (third instar larval stage, RNA in situ) PMID:11397012
- dac (dachshund): (wandering third instar larval stage, immunohistochemistry) PMID:12231630; (third instar larval stage, in situ reporter) PMID:11861566
- mam (mastermind): (larval stage, RNA in situ) PMID:8919747
- Fas2 (Fasciclin 2): (third instar larval stage, RNA in situ) PMID:19141676
- Fmr1 (Fragile X messenger ribonucleoprotein 1): (third instar larval stage, immunohistochemistry) PMID:12460546
- sbb (scribbler): (third instar larval stage, immunohistochemistry) PMID:10811916
- ago (archipelago): (larval stage, immunohistochemistry) PMID:21148181
- phyl (phyllopod): (larval stage, RNA in situ) PMID:7859287; (larval stage, RNA in situ) PMID:7888014
- mrn (marionette): (third instar larval stage, RNA in situ) PMID:17986012
- dpp (decapentaplegic): (third instar larval stage, immunohistochemistry) PMID:12361606; (larval stage, in situ reporter) PMID:10625538; 4 more
- mew (multiple edematous wings): (third instar larval stage, immunohistochemistry) PMID:25533344
- ey (eyeless): (wandering third instar larval stage, in situ reporter) PMID:10198632
- sca (scabrous): (third instar larval stage, immunohistochemistry) PMID:12479809; (third instar larval stage, immunohistochemistry) PMID:7925001; 1 more
- ed (echinoid): (third instar larval stage, immunohistochemistry) PMID:20110316; (third instar larval stage, immunohistochemistry) PMID:19736327
- if (inflated): (third instar larval stage, immunohistochemistry) PMID:25533344
- Liprin-gamma (Liprin-gamma): (third instar larval stage, RNA in situ) PMID:21084592
- tkv (thickveins): (larval stage, RNA in situ) PMID:8044839
- kis (kismet): (third instar larval stage, immunohistochemistry) PMID:18832354
- Mmp2 (Matrix metalloproteinase 2): (wandering third instar larval stage, RNA in situ) PMID:12530966
- E(spl)m2-BFM (Enhancer of split m2, Bearded family member): (third instar larval stage, RNA in situ) PMID:10903170; (third instar larval stage, RNA in situ) PMID:10072784
- E(spl)m4-BFM (Enhancer of split m4, Bearded family member): (third instar larval stage, RNA in situ) PMID:10603347
- bbg (big bang): (wandering third instar larval stage, immunohistochemistry) PMID:16423565; (wandering third instar larval stage, RNA in situ) PMID:16423565
- dap (dacapo): (larval stage, RNA in situ) PMID:8980230; (third instar larval stage, RNA in situ) PMID:11850176; 1 more
- alpha-Cat (alpha Catenin): (third instar larval stage, immunohistochemistry) PMID:8501118
- ci (cubitus interruptus): (third instar larval stage, immunohistochemistry) PMID:24009524; (third instar larval stage, immunohistochemistry) PMID:12954721
- tld (tolloid): (third instar larval stage, RNA in situ) PMID:7813777
- toe (twin of eyg): (third instar larval stage, RNA in situ) PMID:12756177
- hry (hairy): (third instar larval stage, immunohistochemistry) PMID:12954721
- Rab11 (Rab11): (third instar larval stage, immunohistochemistry) PMID:19039786
- eya (eyes absent): (larval stage, transcript expression) PMID:8431945; (wandering third instar larval stage, immunohistochemistry) PMID:12231630
- chn (charlatan): (third instar larval stage, RNA in situ) PMID:12186645; (third instar larval stage, immunohistochemistry) PMID:21762412
- mri (mrityu): (third instar larval stage, RNA in situ) PMID:17486548
- ato (atonal): (third instar larval stage, immunohistochemistry) PMID:17585897; (third instar larval stage, in situ reporter) PMID:9716538; 5 more
- S (Star): (third instar larval stage, RNA in situ) PMID:7924981
- Liprin-beta (Liprin-beta): (third instar larval stage, RNA in situ) PMID:21084592
- eyg (eyegone): (third instar larval stage, RNA in situ) PMID:12756177
- p120ctn (p120 catenin): (larval stage, immunohistochemistry) PMID:12551951
- fng (fringe): (third instar larval stage, in situ reporter) PMID:12954721
- hbs (hibris): (third instar larval stage, RNA in situ) PMID:11684662; (third instar larval stage, immunohistochemistry) PMID:11684662; 1 more
- rl (rolled): (third instar larval stage, immunohistochemistry) PMID:16954388
- Brd (Bearded): (third instar larval stage, RNA in situ) PMID:10603347
- mthl10 (methuselah-like 10): (third instar larval stage, RNA in situ) PMID:22711569
- sina (seven in absentia): (third instar larval stage, immunohistochemistry) PMID:2146028
- rho (rhomboid): (third instar larval stage, RNA in situ) PMID:19949290
- Hsepi (Heparan sulfate C5-epimerase): (third instar larval stage, RNA in situ) PMID:24133213
- mys (myospheroid): (third instar larval stage, immunohistochemistry) PMID:25533344
- osa (osa): (larval stage, immunohistochemistry) PMID:9271118
- Myc (Myc): (third instar larval stage, RNA in situ) PMID:15182669
- caps (capricious): (third instar larval stage, in situ reporter) PMID:18350163
- cic (capicua): (third instar larval stage, immunohistochemistry) PMID:17398096; (adult stage, immunohistochemistry) PMID:23429853
- Mnt (Mnt): (third instar larval stage, immunohistochemistry) PMID:16055719
- ro (rough): (wandering third instar larval stage, immunohistochemistry) PMID:1974228
- Dp (DP transcription factor): (third instar larval stage, RNA in situ) PMID:8537434
- Egfr (Epidermal growth factor receptor): (third instar larval stage, RNA in situ) PMID:1730394; (third instar larval stage, immunohistochemistry) PMID:1730394; 1 more
- nmo (nemo): (third instar larval stage, in situ reporter) PMID:18757943; (third instar larval stage, in situ reporter) PMID:8033204; 1 more
- CycD (Cyclin D): (third instar larval stage, northern) PMID:8610160
- ss (spineless): (third instar larval stage, RNA in situ) PMID:9573046
- pnt (pointed): (third instar larval stage, in situ reporter) PMID:33253156; (larval stage, RNA in situ) PMID:8047146; 1 more
- Tom (Twin of m4): (third instar larval stage, northern) PMID:10662650; (third instar larval stage, RNA in situ) PMID:10603347
- N (Notch): (third instar larval stage, immunohistochemistry) PMID:17014842
- kuz (kuzbanian): (third instar larval stage, RNA in situ) PMID:9428413
- gl (glass): (third instar larval stage, RNA in situ) PMID:2010085; (third instar larval stage, immunohistochemistry) PMID:8187644; 2 more
- Dyrk3 (Dual-specificity tyrosine phosphorylation-regulated kinase 3): (late third instar larval stage, RNA in situ) PMID:24146926; (late third instar larval stage, immunohistochemistry) PMID:24146926
- Acn (Acinus): (wandering third instar larval stage, immunohistochemistry) PMID:20504956
- RapGAP1 (Rap GTPase activating protein 1): (larval stage, immunohistochemistry) PMID:9356476
- sktl (skittles): (third instar larval stage, RNA in situ) PMID:9832529
- shtd (shattered): (third instar larval stage, immunohistochemistry) PMID:17689521
- Fhos (Formin homology 2 domain containing): (third instar larval stage, RNA in situ) PMID:24553290; (third instar larval stage, in situ reporter) PMID:24553290
- da (daughterless): (larval stage, immunohistochemistry) PMID:8873754; (third instar larval stage, immunohistochemistry) PMID:18758436
- twit (target of wit): (third instar larval stage, RNA in situ) PMID:12186645
- Delta (delta): (third instar larval stage, immunohistochemistry) PMID:8330521; (third instar larval stage, RNA in situ) PMID:7619731; 1 more
- dos (daughter of sevenless): (third instar larval stage, immunohistochemistry) PMID:8681385
- east (enhanced adult sensory threshold): (third instar larval stage, RNA in situ) PMID:1426631; (third instar larval stage, transcript expression) PMID:1426631
- faf (fat facets): (third instar larval stage, immunohistochemistry) PMID:1295747; (third instar larval stage, in situ reporter) PMID:1295747
- mth (methuselah): (third instar larval stage, RNA in situ) PMID:22711569
- sgl (sugarless): (third instar larval stage, RNA in situ) PMID:9272947
- Reph (Regulator of eph expression): (third instar larval stage, RNA in situ) PMID:22615969; (third instar larval stage, in situ reporter) PMID:22615969
- aop (anterior open): (third instar larval stage, immunohistochemistry) PMID:10079364
- E(spl)malpha-BFM (Enhancer of split malpha, Bearded family member): (third instar larval stage, RNA in situ) PMID:10603347; (third instar larval stage, RNA in situ) PMID:10072784
- a (arc): (third instar larval stage, RNA in situ) PMID:10790336; (third instar larval stage, in situ reporter) PMID:10790336; 1 more
- aos (argos): (third instar larval stage, immunohistochemistry) PMID:16954388
- danr (distal antenna-related): (early third instar larval stage, immunohistochemistry) PMID:17493605
- tok (tolkin): (third instar larval stage, northern) PMID:8536976; (third instar larval stage, northern) PMID:7813777
- Sulf1 (Sulfated): (larval stage, RNA in situ) PMID:20637191
- Ten-m (Tenascin major): (wandering third instar larval stage, immunohistochemistry) PMID:9142491
- edl (ETS-domain lacking): (larval stage, in situ reporter) PMID:12874129
- Mad (Mothers against dpp): (third instar larval stage, immunohistochemistry) PMID:21562262; (third instar larval stage, immunohistochemistry) PMID:20214806; 1 more
- dan (distal antenna): (early third instar larval stage, immunohistochemistry) PMID:17493605
- Cad86C (Cadherin 86C): (larval stage, immunohistochemistry) PMID:18539010; (larval stage, RNA in situ) PMID:18539010
- trol (terribly reduced optic lobes): (larval stage, RNA in situ) PMID:10824099
- fj (four-jointed): (third instar larval stage, immunohistochemistry) PMID:14757640
- lft (lowfat): (third instar larval stage, RNA in situ) PMID:19710173
- Rbfox1 (RNA-binding Fox protein 1): (wandering third instar larval stage, RNA in situ) PMID:15533826
- mthl8 (methuselah-like 8): (third instar larval stage, RNA in situ) PMID:22711569
- mthl3 (methuselah-like 3): (third instar larval stage, RNA in situ) PMID:22711569

Structure: eye disc morphogenetic furrow
A furrow in the eye disc, caused by apical constriction of cells in the developing eye disc epithelium, in which the assembly of ommatidia begins.
Identifier: FBbt:00001769
Parent terms: is a epithelial furrow; part of eye disc
